platelet activating factor metabolic process
Gallus gallus, Gene Ontology annotations

The chemical reactions and pathways involving platelet activating factor, 1-O-alkyl-2-acetyl-sn-glycerol 3-phosphocholine, where alkyl = hexadecyl or octadecyl. Platelet activating factor is an inflammatory mediator released from a variety of cells in response to various stimuli.

Identifier: GO:0046469
Synonyms: PAF metabolic process; PAF metabolism; platelet activating factor metabolism
Parent terms: is a glycerophospholipid metabolic process; is a ether lipid metabolic process
Child terms with annotated genes: platelet activating factor biosynthetic process (1); platelet activating factor catabolic process (2)
Aspect: biological process
Evidence codes: IEA electronic annotation

Genes annotated directly (1):
- PLA2G7 (phospholipase A2 group VII): involved in, IEA

Further genes annotated to more specific terms (2):
- PLA2G10 (phospholipase A2 group X)
- PLA2G4A (phospholipase A2 group IVA)
